Disease: Cornelia de Lange syndrome 1
Species: Rattus norvegicus
Database: Rat Genome Database disease ontology annotations
Description: A Cornelia de Lange syndrome characterized by facial dysmorphism, including low anterior hairline, arched eyebrows, synophrys, anteverted nares, maxillary prognathism, long philtrum, thin lips, and 'carp' mouth, in association with prenatal and postnatal growth retardation, impaired intellectual development, and, in many cases, upper limb anomalies that has material basis in heterozygous mutation in the NIPBL gene, which encodes a component of the cohesin complex, on chromosome 5p13.
Identifier: DOID:0080505
Synonyms: CDLS1
Parent terms: is a autosomal dominant disease; is a Cornelia de Lange syndrome
Evidence codes: ISO sequence orthology; ISS sequence or structural similarity

Genes annotated directly (3):
- Brd4 (bromodomain containing 4): ISO from ClinVar PMID:25741868
- Nipbl (NIPBL, cohesin loading factor): ISO from OMIM; ISO from ClinVar PMID:15146185; ISS from MouseDO
- Rad21 (RAD21 cohesin complex component): ISO from ClinVar PMID:25741868

Genes annotated directly: ISO from ClinVar (4):
- Kmt2a (lysine methyltransferase 2A)
- Smc1a (structural maintenance of chromosomes 1A)
- Smc3 (structural maintenance of chromosomes 3)
- Taf6 (TATA-box binding protein associated factor 6)
